Organism: Homo sapiens
Source: Enrichr library lncHUB lncRNA Co-Expression
Set type: genes whose expression correlates most with the named gene across public RNA-seq samples
Resource: https://amp.pharm.mssm.edu/lnchub/

Genes (100):
AFAP1L1 ALPK2 ANO6 ANXA5 ARHGAP42 ARSB ASAP1 ASPA BLOC1S5 BNC2 BNIP3L BTN2A2 CALHM5 CALU CCDC50 CEP295NL CHSY3 CLIC4 COL4A1 COLGALT1 CPEB2 CPNE8 CRTAP CYB5R3 CYREN
DAB2 DIP2C DNAJB4 DYSF EHD2 ENPEP ETS1 FBXO16 FBXO17 FKBP7 GALNT14 GAS2L3 GBE1 GJC1 GLB1L GLIS1 GNG12 GPC6 GPX8 GYPC HSPB2 IKBIP KIRREL1 LAMA4 LHFPL2
LOX LRP12 MAF MAP3K7CL MAP7D3 MITF MMP14 MSC MTMR2 NNMT NR3C1 NRP1 OSTM1 PHLDB2 PKD2 PLEKHA2 PLIN2 POFUT4 POGLUT2 RGL1 RHOBTB1 RHOJ RIT1 SDCBP SEC14L6
SEC23A SIRPA SLC15A4 SLC16A4 SLC3A1 SNAI2 SNX10 SNX29 SRFBP1 STX7 SYDE1 TCN2 TICAM2 TLL1 TLR3 TM4SF18 TMEM140 TMEM200A TNFAIP6 TPP1 TRPA1 VAT1 VCAM1 WDR81 ZNF395

Gene list: MSC-AS1
